Category: Neuronal function: synaptic function: vesicle trafficking
Species: Caenorhabditis elegans
Database: WormCat

Genes (16):
- ehs-1 (Eps15 (endocytosis protein) Homologous Sequence)
- ric-7 (CRAL-TRIO domain-containing protein;DUF1336 domain-containing protein;uncharacterized protein)
- snb-1 (Synaptobrevin-1)
- sng-1 (Synaptogyrin homolog 1)
- snn-1 (ATP-grasp domain-containing protein)
- snt-1 (C2 domain-containing protein;Synaptotagmin-1)
- snt-2 (Synaptotagmin 2)
- snt-3 (C2 domain-containing protein)
- snt-4 (C2 domain-containing protein)
- snt-5 (C2 domain-containing protein)
- snt-6 (C2 domain-containing protein)
- snt-7 (C2 domain-containing protein)
- tom-1 (Lethal giant larvae homologue 2 domain-containing protein;V-SNARE coiled-coil homology domain-containing protein)
- unc-18 (Acetylcholine regulator unc-18)
- unc-57 (Endophilin-A homolog)
- unc-64 (Syntaxin-1A homolog)
